Organism: Drosophila melanogaster
Source: Gene Ontology annotations
Aspect: biological process
Evidence codes: IDA direct assay; IMP mutant phenotype

Genes annotated directly (3):
- SAK (Sak kinase): involved in, IDA PMID:19171756
- slmb (supernumerary limbs): involved in, IDA PMID:19171756
- tws (twins): involved in, IMP PMID:21987638

Further genes annotated to more specific terms (3):
- Alms1a (Alstrom syndrome 1a)
- CG17816 (uncharacterized protein)
- Gorab (Golgin, RAB6 interacting)

GO term: regulation of centriole replication
Any process that modulates the frequency, rate or extent of the formation of a daughter centriole of an existing centriole.
Identifier: GO:0046599
Parent terms: is a regulation of centrosome duplication; is a regulation of organelle assembly
Regulates: regulates centriole replication
Child terms with annotated genes: negative regulation of centriole replication (1); positive regulation of centriole replication (2)
